Gene set: JHH4_LIVER
Species: Homo sapiens
Database: Harmonizome dataset CCLE Cell Line Proteomics
Description: Hepatocellular Carcinoma cell line (Cancer Cell Line Encyclopedia)
Link: https://depmap.org/portal/cell_line/JHH4_LIVER
Set type: cell line
Association: gene-cell line associations by differential expression of genes across cell lines
Measurement: protein expression by mass spectrometry

Genes (354):
MELTF MED22 RAB8B HSDL1 MPZL2 TSPO TMEM147 FRK ATP7B RETREG3 RAB34 MTFMT FAM3A ZBED4 SREK1 PPP4C SLU7 PIGT TUBGCP3 MORF4L2 WWP1 BTN3A2 QTRT2 ATAD3A CLN6
NCOA2 SCML2 NLRX1 PFN2 SCD EIF4E2 COTL1 PTPRS ESPN IL13RA1 NEK1 DOCK9 B4GALT3 SPOP ARHGAP31 CPT1C SUMO1 ITPK1 CUEDC1 KHNYN CCPG1 ALDH6A1 CWF19L2 SLC16A7 ANO10
NPTXR GRPEL1 RPS6KB1 PELI2 RUSF1 FZD1 ATAD2 ACIN1 SMG1 ERP29 UTP11 CHFR FASTKD3 DIPK1A ALCAM PLEKHF2 UBA2 EGLN1 GTF2F1 NCKAP1L SLC25A46 MICA NDUFA13 EPS8L1 BASP1
PDS5B LMNB1 KAT5 MPC2 IGFN1 DGUOK EIF4A3 LTB4R2 DYNC1I2 CMTR1 EML4 REPIN1 TAF7 UFL1 YWHAZ TGFBR3 VPS4B EPRS1 SNRPD1 GSTZ1 AVL9 AFG2A RYR1 ARGLU1 SEC24A
AGO2 TPM2 P3H4 A1CF CEP43 INTS10 FBLIM1 NR2C2AP ICAM2 ACTR8 SETX ARHGEF10 RBBP7 ZNF316 NPM3 CNNM3 OSTM1 NOP56 VPS33B RPTOR SDHAF3 GEMIN6 DNAH3 GALNT2 TNFRSF1A
HNRNPA2B1 BACC1 DHRS4L1 PALM2AKAP2 LLGL1 ARF5 CTSD SERBP1 MTCH2 DNAJB14 SRSF1 PACSIN2 PET100 PDK3 PPP5C HDGFL3 GCN1 COX7A2L BET1L NME2 STK11IP POMGNT2 AKR7A3 TOR4A TUFM
MYORG DCAF5 PYGO2 ATP5MG REEP4 OXCT1 RBM45 BACH2 MRPS24 TIAM2 YY1AP1 PPP1R15B SLC30A1 CCN2 MAN1B1 DHRS7 PKHD1L1 NLE1 NEFL ZNF460 PEX19 ATPAF2 OASL RPS6 SFT2D2
PIBF1 EP400 USP39 NIPSNAP2 VPS45 SERPINB5 NFKBIB PPM1G KDM5C HNRNPA3 DDB2 PGM5 PALS1 ARAF NADK2 INA TTC28 ATP5F1A MAGEA4 ZNF451 S100A6 ALDH3A2 ACTB ZMYM3 AQP3
ACTN4 CKAP2 TSR1 AKAP12 NKTR ZKSCAN4 YIPF5 CCDC174 MTMR3 ANGEL1 FOXE1 COPS4 AP1M1 GLA FER OTX2 TM9SF4 ACTR3 ARID2 SMARCA5 JADE3 CSRP3 LMTK2 UBE4A SCAMP3
MYH2 VASP ADD3 SLC25A15 RND3 TXNDC15 MLKL SUZ12 SURF4 RAD23B PPWD1 CDC42BPA SRSF3 CTNNA1 STIM2 HK2 ZFAND1 TRAF3 SDHD TMEM131 CSNK1D SNX1 CSGALNACT2 C1QBP SIPA1L1
TCEA1 XRCC3 NR2F1 DDX49 PIGA RPS6KA2 TAF5 GTPBP1 SLF2 HPS6 HNRNPK ATP5F1B RHOA BRPF1 ABHD17A TRAF7 YWHAH RIOK3 PRSS8 IPO4 TDRD7 HPCAL1 CHMP2B DNTTIP2 GHDC
GTF2H2 ALDH1A3 SNAP47 TMEM87A RABL3 DIDO1 G3BP1 LRP1B SLC27A1 YLPM1 PPP1R13B ARF3 COQ6 RNF157 RECQL STARD3 MRI1 TRABD MIA3 SERGEF TBC1D15 PPID EIF5B VPS8 IKZF2
PTPN1 LAMA2 PLEC ARHGAP18 RRAGC SMARCE1 GLRX POLR1E ALG13 MYO10 MKI67 NCAPG2 AFDN MAX LGALS1 PTPRF COX6C TBC1D5 CADM4 BCL2 HSD11B2 NAP1L1 UAP1 PHF21A FBXL20
KIF14 AMBRA1 KIF2C IFI30 TRAF2 SLMAP PDHA1 CDKAL1 P4HTM NDUFA11 RCN2 GSTT2 SEPTIN4 RAB12 SETD3 RUFY3 CASP3 GLUL INTS14 TBL1XR1 PPHLN1 AGO4 RHOT2 CDC26 NDUFS3
TUSC1 RAP2C MICOS13 CHMP3
